GO term: sulfide:quinone oxidoreductase activity
Species: Caenorhabditis elegans
Database: Gene Ontology annotations
Description: Catalysis of the reaction: H2S (hydrogen sulfide) + a quinone = S0 (sulfane sulfur) + a hydroquinone.
Identifier: GO:0070224
Synonyms: sulfide-quinone reductase activity; sulphide:quinone oxidoreductase activity
Parent terms: is a oxidoreductase activity, acting on a sulfur group of donors, quinone or similar compound as acceptor
Aspect: molecular function
Evidence codes: IBA biological aspect of ancestor; IEA electronic annotation

Genes annotated directly (2):
- sqrd-1 (FAD/NAD(P)-binding domain-containing protein;Pyr_redox_2 domain-containing protein;Sulfide:quinone oxidoreductase, mitochondrial): enables, IBA
- Y9C9A.16 (Sulfide:quinone oxidoreductase, mitochondrial): enables, IBA; IEA
